SYF2 (Saccharomyces cerevisiae): relations recorded in curated interaction databases

SYF2 interacts with CCR4 (BioGRID) [PMID 29158339]; CWC25 (IntAct) [PMID 14690591]; ISY1 (IntAct/BioGRID) [PMID 11842115, 16554755]; NAB2 (BioGRID) [PMID 19840948]; PRP19 (IntAct/BioGRID) [PMID 11804584, 11842115, 11884590, 16357217, 19617314, 20956557]; SSA1 (IntAct) [PMID 19536198]; SSA2 (IntAct) [PMID 19536198]; TPK1 (BioGRID) [PMID 16319894].
SYF2 is in a complex with BUD13 (IntAct) [PMID 14681455, 23742842]; BUD31 (IntAct) [PMID 14681455, 23742842]; CDC40 (IntAct) [PMID 14681455, 23742842]; CWC15 (IntAct) [PMID 14681455, 23742842]; CWC22 (IntAct) [PMID 14681455, 23742842]; CWC25 (IntAct) [PMID 14681455, 23742842]; CWC27 (IntAct) [PMID 14681455, 23742842]; ECM2 (IntAct) [PMID 14681455, 23742842]; ISY1 (IntAct) [PMID 14681455, 23742842]; MSL1 (IntAct) [PMID 14681455, 23742842]; PRP19 (IntAct) [PMID 14681455, 23742842]; SLU7 (IntAct) [PMID 14681455, 23742842]; SPP2 (IntAct) [PMID 14681455, 23742842].